microRNA set: SMAD4
Species: Homo sapiens
Database: miEAA, TransmiR Transcription factors precursor

microRNAs (41):
hsa-mir-143, hsa-mir-219a-1, hsa-mir-155, hsa-mir-574, hsa-mir-6775, hsa-mir-7706, hsa-mir-3648-2, hsa-mir-302a, hsa-let-7e, hsa-mir-96, hsa-mir-3193, hsa-mir-376c, hsa-mir-181a-2, hsa-mir-6815, hsa-mir-424, hsa-mir-367, hsa-mir-302d, hsa-mir-711, hsa-mir-6730, hsa-mir-4699, hsa-mir-181b-2, hsa-mir-3196, hsa-mir-3680-2, hsa-mir-1249, hsa-mir-302b,
hsa-mir-450b, hsa-mir-4506, hsa-mir-302c, hsa-mir-503, hsa-mir-1208, hsa-mir-125a, hsa-mir-5684, hsa-mir-494, hsa-mir-663a, hsa-mir-4485, hsa-mir-3922, hsa-mir-99b, hsa-mir-145, hsa-mir-10396a, hsa-mir-378h, hsa-mir-4260
